Organism: Schizosaccharomyces pombe
Source: PomBase single-locus phenotype annotations

Genes whose perturbation gives this phenotype (6):
- crm1 (karyopherin/importin beta family nuclear export signal receptor Crm1): crm1-809 (amino_acid_mutation, Not assayed or wild type, microscopy) PMID:8388878
- csi1 (protein Csi1): csi1-2LP (amino_acid_mutation, Not assayed or wild type, microscopy) PMID:23166349; csi1delta(2-29) (partial_amino_acid_deletion, Not assayed or wild type, microscopy) PMID:23166349; csi1delta (deletion, microscopy) PMID:25253718; 2 more
- mis6 (centromere connector protein mis6): mis6-302 (amino_acid_mutation, Not assayed or wild type, microscopy) PMID:9230309; mis6-302 (amino_acid_mutation, Not assayed or wild type, microscopy) PMID:12928332; mis6delta (deletion, microscopy) PMID:9230309
- msd1 (microtubule-anchoring factor Msd1): msd1delta (deletion, microscopy) PMID:17486116
- mto1 (gamma tubulin complex linker Mto1): mto1delta (deletion, microscopy) PMID:17881496
- sad1 (protein Sad1): sad1.1 (amino_acid_mutation, Not assayed or wild type, microscopy) PMID:23166349

Further genes annotated to more specific terms (10):
- bqt4 (integral nuclear inner membrane protein Bqt4)
- clp1 (Cdc14 family protein phosphatase Clp1)
- cnp3 (centromere protein)
- cut14 (condensin complex SMC subunit Smc2)
- lem2 (LEM domain nuclear inner membrane protein Heh1/Lem2)
- nsk1 (Clp1-interacting, microtubule plus-end binding Nsk1)
- nup132 (nucleoporin, WD repeat Nup132)
- pli1 (SUMO E3 ligase Pli1)
- pmt3 (small ubiquitin-like modifier pmt3)
- slx8 (SUMO-targeted ubiquitin-protein ligase E3 Slx8)

Phenotype: abnormal centromere clustering at nuclear periphery during vegetative growth
A cell phenotype observed in the vegetative growth phase of the life cycle in which the localization of centromeres and associated kinetochores into a cluster at the nuclear periphery is abnormal. Centromere-kinetochore complexes normally cluster near the old spindle pole body during interphase of the mitotic cell cycle.
Identifier: FYPO:0001779
Synonyms: abnormal centromere clustering at nuclear periphery during interphase of mitotic cell cycle; abnormal centromere clustering at nuclear periphery during mitotic cell cycle; abnormal mitotic centromere clustering at nuclear periphery
Parent terms: is a abnormal cellular process during vegetative growth; is a abnormal heterochromatin tethering at nuclear periphery; is a abnormal chromosome region phenotype during vegetative growth
Child terms with annotated genes: increased centromere clustering at nuclear periphery during mitosis (1); decreased centromere clustering at nuclear periphery during mitotic interphase (11)
